Organism: Mus musculus
Source: Mouse Genome Informatics, Mammalian Phenotype annotations of single-gene genotypes

Genes whose perturbation gives this phenotype (369):
- 1600014C10Rik: 1600014C10Rik<em1(IMPC)J>/1600014C10Rik<em1(IMPC)J>
- 4930453N24Rik: 4930453N24Rik<din>/4930453N24Rik<din> PMID:8830097
- a (nonagouti): A<w-46J>/a; A<w-47J>/A; A<w-46J>/A<w-46J>; 67 more
- Abcd3: Abcd3<em1(IMPC)J>/Abcd3<em1(IMPC)J>
- Acadsb: Acadsb<em1(IMPC)J>/Acadsb<em1(IMPC)J>
- Acy1: Acy1<em1(IMPC)J>/Acy1<em1(IMPC)J>
- Adam17: Adam17<tm1Imx>/Adam17<tm1Imx> PMID:9812885
- Adamts20: Adamts20<bt-4J>/Adamts20<bt-4J>; Adamts20<bt-5J>/Adamts20<bt-5J>; Adamts20<bt>/Adamts20<bt-6J>
- Adat2 (adenosine deaminase, tRNA-specific 2): Adat2<em1(IMPC)J>/Adat2<+>
- Adcy1: Adcy1<tm1b(EUCOMM)Wtsi>/Adcy1<tm1b(EUCOMM)Wtsi>
- Afg1l: Afg1l<em1(IMPC)Kmpc>/Afg1l<em1(IMPC)Kmpc>
- Agbl1: Agbl1<em1(IMPC)J>/Agbl1<em1(IMPC)J>
- Ak4: Ak4<em1(IMPC)Kmpc>/Ak4<em1(IMPC)Kmpc>
- Alg1: Alg1<tm1b(KOMP)Wtsi>/Alg1<+>
- Alg8: Alg8<em1(IMPC)J>/Alg8<+>
- Alg9: Alg9<em1(IMPC)J>/Alg9<+>
- Ankle1: Ankle1<tm1(KOMP)Wtsi>/Ankle1<tm1(KOMP)Wtsi>
- Ano8: Ano8<em1(IMPC)J>/Ano8<em1(IMPC)J>
- aol: aol/aol PMID:9606425
- ap: ap/ap
- Ap2a1: Ap2a1<em1(IMPC)J>/Ap2a1<+>; Ap2a1<em1(IMPC)J>/Ap2a1<em1(IMPC)J>
- Ap3b1: Ap3b1<pe>/Ap3b1<pe> PMID:6279728; Ap3b1<pe-5J>/?; Ap3b1<pe-10J>/Ap3b1<pe-10J>; 1 more
- Apex2: Apex2<em1(IMPC)H>/Y
- Aph1c: Aph1c<tm1b(KOMP)Wtsi>/Aph1c<tm1b(KOMP)Wtsi>
- Appbp2: Appbp2<em1(IMPC)J>/Appbp2<+>
- Arf2: Arf2<tm1.1(KOMP)Wtsi>/Arf2<tm1.1(KOMP)Wtsi>
- Arpc2: Arpc2<tm1a(EUCOMM)Wtsi>/Arpc2<+>
- Arpc5l: Arpc5l<tm1.1(KOMP)Vlcg>/Arpc5l<tm1.1(KOMP)Vlcg>
- Asap3: Asap3<em1(IMPC)J>/Asap3<em1(IMPC)J>
- Atp2b3: Atp2b3<em1(IMPC)J>/Y; Atp2b3<em1(IMPC)J>/Atp2b3<em1(IMPC)J>
- Atp7a: Atp7a<Mo>/Atp7a<+> PMID:13103353; Atp7a<Mo-pew3J>/Atp7a<+>; Atp7a<Mo-pew3J>/Y; 17 more
- Atp9b: Atp9b<em1(IMPC)J>/Atp9b<em1(IMPC)J>
- Atr: Atr<tm1Ofc>/Atr<tm1Ofc> PMID:19620979
- Atrn: Atrn<mg-L>/Atrn<mg-L> PMID:11514456; Atrn<mg>/Atrn<mg> PMID:11514456; Atrn<mg-3J>/Atrn<mg-3J> PMID:11514456
- Atxn7l3 (ataxin 7-like 3): Atxn7l3<tm1.1(KOMP)Wtsi>/Atxn7l3<+>
- AU040320: AU040320<em1(IMPC)J>/AU040320<em1(IMPC)J>
- Barx2: Barx2<tm1b(EUCOMM)Hmgu>/Barx2<tm1b(EUCOMM)Hmgu>
- Baz2b: Baz2b<em1(IMPC)Wtsi>/Baz2b<em1(IMPC)Wtsi>
- Bcl2: Bcl2<tm1Dlo>/Bcl2<tm1Dlo> PMID:8170972
- Bend3: Bend3<tm1b(KOMP)Mbp>/Bend3<+>
- Bex2: Bex2<tm1b(EUCOMM)Hmgu>/Bex2<tm1b(EUCOMM)Hmgu>
- Bloc1s4: Bloc1s4<em1(IMPC)Mbp>/Bloc1s4<em1(IMPC)Mbp>
- Bloc1s5: Bloc1s5<em1(IMPC)Tcp>/Bloc1s5<em1(IMPC)Tcp>
- Bloc1s6: Bloc1s6<em1(IMPC)Mbp>/Bloc1s6<em1(IMPC)Mbp>
- Bltp2: Bltp2<em1(IMPC)J>/Bltp2<+>
- Bms1: Bms1<tm1b(EUCOMM)Hmgu>/Bms1<+>
- Bnc1: Bnc1<em1(IMPC)H>/Bnc1<em1(IMPC)H>
- Bola2: Bola2<tm1(KOMP)Wtsi>/Bola2<tm1(KOMP)Wtsi>
- Brca1 (breast cancer 1, early onset): Brca1<tm5.1Cxd>/Brca1<tm5.1Cxd> PMID:19996295
- Brd3: Brd3<em1(IMPC)J>/Brd3<em1(IMPC)J>
- Brip1 (BRCA1 interacting protein C-terminal helicase 1): Brip1<em1(IMPC)J>/Brip1<em1(IMPC)J>
- brwd: brwd/brwd
- Bstk: Bstk/Bstk<+>
- Btd: Btd<tm1Bwol>/Btd<tm1Bwol> PMID:21051254
- C7: C7<em1(IMPC)J>/C7<em1(IMPC)J>
- Cabp2: Cabp2<em1(IMPC)J>/Cabp2<em1(IMPC)J>
- Carmil2: Carmil2<tm1b(KOMP)Mbp>/Carmil2<tm1b(KOMP)Mbp>
- Caskin1: Caskin1<tm1b(KOMP)Wtsi>/Caskin1<+>
- Casr: Casr<BCH002>/Casr<BCH002> PMID:22527485
- Cdc123: Cdc123<tm1b(KOMP)Wtsi>/Cdc123<+>
- Cdc23: Cdc23<em1(IMPC)J>/Cdc23<+>
- Cdc42ep5: Cdc42ep5<tm1(KOMP)Wtsi>/Cdc42ep5<tm1(KOMP)Wtsi>
- Cdc50b: Tmem30b<tm1b(EUCOMM)Wtsi>/Tmem30b<tm1b(EUCOMM)Wtsi>
- Cep350: Cep350<em1(IMPC)J>/Cep350<em1(IMPC)J>
- Cgref1: Cgref1<em1(IMPC)J>/Cgref1<em1(IMPC)J>
- Chfr: Chfr<tm1a(KOMP)Wtsi>/Chfr<tm1a(KOMP)Wtsi>
- Chic2: Chic2<tm1b(EUCOMM)Wtsi>/Chic2<+>
- Chmp7: Chmp7<em1(IMPC)J>/Chmp7<+>
- Cisd2: Cisd2<tm1Tfts>/Cisd2<tm1Tfts> PMID:19451219
- Clcn7: Clcn7<tm2Tjj>/Clcn7<tm2Tjj> PMID:24820037
- Cldn13: Cldn13<em1(IMPC)J>/Cldn13<em1(IMPC)J>
- Cog6 (component of oligomeric golgi complex 6): Cog6<tm1a(EUCOMM)Wtsi>/Cog6<tm1a(EUCOMM)Wtsi>
- Col17a1: Col17a1<tm1Tiin>/Col17a1<tm1Tiin> PMID:25310407
- Col1a1: Col1a1<Mov13>/Col1a1<+> PMID:7237558
- Coro2b: Coro2b<em1(IMPC)J>/Coro2b<em1(IMPC)J>
- Cotl1: Cotl1<tm1b(EUCOMM)Hmgu>/Cotl1<tm1b(EUCOMM)Hmgu>
- Crcp: Crcp<em1(IMPC)J>/Crcp<+>
- Crm: Crm/Y; Crm/Crm<+>; Crm/Crm
- Crot: Crot<em1(IMPC)Kmpc>/Crot<em1(IMPC)Kmpc>
- Cspp1: Cspp1<em1(IMPC)J>/Cspp1<em1(IMPC)J>
- Ctif: Ctif<em1(IMPC)J>/Ctif<em1(IMPC)J>
- Ctsj: Ctsj<em1(IMPC)J>/Ctsj<em1(IMPC)J>
- Cxcl17: Cxcl17<tm1b(EUCOMM)Wtsi>/Cxcl17<tm1b(EUCOMM)Wtsi>
- Cyb561: Cyb561<tm1a(EUCOMM)Wtsi>/Cyb561<tm1a(EUCOMM)Wtsi>
- Cyp19a1: Cyp19a1<tm1Esi>/Cyp19a1<tm1Esi> PMID:9618522
- D430041D05Rik: D430041D05Rik<tm1a(EUCOMM)Hmgu>/D430041D05Rik<tm1a(EUCOMM)Hmgu>
- D5Ertd579e: D5Ertd579e<em1(IMPC)J>/D5Ertd579e<em1(IMPC)J>
- Dapl1: Dapl1<em1(IMPC)Kmpc>/Dapl1<em1(IMPC)Kmpc>
- Dcaf15: Dcaf15<tm1a(EUCOMM)Hmgu>/Dcaf15<tm1a(EUCOMM)Hmgu>
- Dcp2: Dcp2<tm1b(KOMP)Wtsi>/Dcp2<+>
- Dct: Dct<tm1b(KOMP)Mbp>/Dct<tm1b(KOMP)Mbp>
- dds: dds/dds
- Ddx59: Ddx59<em1(IMPC)J>/Ddx59<+>
- Dhx38: Dhx38<em1(IMPC)J>/Dhx38<+>
- Dnajb2: Dnajb2<em1(IMPC)J>/Dnajb2<em1(IMPC)J>
- Dnase1l2: Dnase1l2<em1(IMPC)J>/Dnase1l2<em1(IMPC)J>
- Dph6: Dph6<tm1a(KOMP)Wtsi>/Dph6<tm1a(KOMP)Wtsi>
- Dram2: Dram2<tm1b(EUCOMM)Wtsi>/Dram2<tm1b(EUCOMM)Wtsi>
- Drc7: Drc7<em1(IMPC)J>/Drc7<em1(IMPC)J>
- Dtnbp1: Dtnbp1<tm1b(EUCOMM)Hmgu>/Dtnbp1<tm1b(EUCOMM)Hmgu>
- Dusp18: Dusp18<em1(IMPC)J>/Dusp18<em1(IMPC)J>
- Dusp7: Dusp7<tm1(KOMP)Wtsi>/Dusp7<tm1(KOMP)Wtsi>
- Dync1li2: Dync1li2<em1(IMPC)J>/Dync1li2<+>
- Ecpas: Ecpas<em1(IMPC)J>/Ecpas<em1(IMPC)J>
- Eda: Eda<Ta-40H>/Eda<+> PMID:10932191; Eda<Ta>/Eda<Ta> PMID:13103353; Eda<Ta>/Y PMID:13103353; 13 more
- Edar: Edar<dl-J>/Edar<dl-J> PMID:892445; Edar<dl-J>/Edar<dl-3J>
- Edaradd: Edaradd<cr>/Edaradd<cr> PMID:1166079
- Edem3: Edem3<tm1b(EUCOMM)Hmgu>/Edem3<+>
- Ednrb: Ednrb<tm1Ywa>/Ednrb<tm1Ywa> PMID:8001159; Ednrb<s-l>/Ednrb<s-l> PMID:5917257; Ednrb<s-l>/Ednrb<s-l> PMID:8041763; 1 more
- Eif3f: Eif3f<em1(IMPC)Hmgu>/Eif3f<+>
- Elovl3: Elovl3<burf>/Elovl3<burf>
- Emc4: Emc4<tm1(KOMP)Wtsi>/Emc4<+>
- Eml4: Eml4<em1(IMPC)J>/Eml4<+>
- Endog: Endog<tm1.1(KOMP)Vlcg>/Endog<tm1.1(KOMP)Vlcg>
- Erp44: Erp44<m1Anu>/Erp44<m1Anu>
- Fam24b: Fam24b<em1(IMPC)J>/Fam24b<em1(IMPC)J>
- Fancl: Fancl<tm1b(EUCOMM)Hmgu>/Fancl<tm1b(EUCOMM)Hmgu>
- Fbxo10: Fbxo10<em1(IMPC)J>/Fbxo10<em1(IMPC)J>
- Fcrla: Fcrla<tm1b(KOMP)Wtsi>/Fcrla<tm1b(KOMP)Wtsi>
- fe: fe/fe PMID:3732403
- Fk (fleck): Fk/Fk<+> PMID:5749972
- Fndc3b: Fndc3b<tm1.1(KOMP)Vlcg>/Fndc3b<+>
- Fnta: Fnta<tm1b(KOMP)Wtsi>/Fnta<+>
- Frem2: Frem2<my-F11>/Frem2<my-F11> PMID:16087869
- Ga: Ga/Ga PMID:4837311
- ge: ge/ge
- Ggt1: Ggt1<tm1Zuk>/Ggt1<tm1Zuk> PMID:8755578
- Gn: Gn/Gn<+> PMID:15384171
- Gnb1l: Rtl10<em1(IMPC)J>/Rtl10<em1(IMPC)J>
- Gpatch4: Gpatch4<em1(IMPC)Ccpcz>/Gpatch4<em1(IMPC)Ccpcz>
- Gramd2b: Gramd2b<em1(IMPC)J>/Gramd2b<em1(IMPC)J>
- Gsta4: Gsta4<tm1b(EUCOMM)Hmgu>/Gsta4<tm1b(EUCOMM)Hmgu>
- Gsto1: Gsto1<em1(IMPC)J>/Gsto1<em1(IMPC)J>
- Gt(ROSA)26Sor: Gt(ROSA)26Sor<tm7.1(CAG-EGFP/RNAi:Tyr)Maoh>/Gt(ROSA)26Sor<+> PMID:20880997
- Gtpbp4: Gtpbp4<em1(IMPC)Tcp>/Gtpbp4<+>
- Hdac7: Hdac7<tm1b(EUCOMM)Hmgu>/Hdac7<+>
- Hectd1: Hectd1<tm1b(EUCOMM)Hmgu>/Hectd1<+>
- Hells: Hells<tm1Rarc>/Hells<tm1Rarc> PMID:15105378
- Hif1an: Hif1an<em1(IMPC)Mbp>/Hif1an<em1(IMPC)Mbp>
- Hlcs: Hlcs<em1(IMPC)J>/Hlcs<+>
- Hnrnph2: Hnrnph2<em1(IMPC)J>/Y; Hnrnph2<em1(IMPC)J>/Hnrnph2<em1(IMPC)J>
- Hps5: Hps5<ru2-8J>/Hps5<ru2-8J>; Hps5<em1(IMPC)J>/Hps5<em1(IMPC)J>
- Hps6: Hps6<ru-3J>/Hps6<ru-3J>; Hps6<ru-4J>/Hps6<ru-4J>; Hps6<em1(IMPC)Tcp>/Hps6<em1(IMPC)Tcp>
- Hspb9: Hspb9<em1(IMPC)J>/Hspb9<em1(IMPC)J>
- Hspd1: Hspd1<em1(IMPC)J>/Hspd1<+>
- hubb: hubb/hubb PMID:4086788
- Igfbp3: Igfbp3<tm1b(KOMP)Wtsi>/Igfbp3<tm1b(KOMP)Wtsi>
- Ints7: Ints7<em1(IMPC)J>/Ints7<+>
- Irx6: Irx6<tm1b(KOMP)Mbp>/Irx6<tm1b(KOMP)Mbp>
- Kctd19: Kctd19<em1(IMPC)J>/Kctd19<em1(IMPC)J>
- Kit: Kit<W-v>/Kit<W-v> PMID:16577810; Kit<W-39H>/Kit<+> PMID:10932191; Kit<W-40H>/Kit<W-40H> PMID:10932191; 22 more
- Kitl: Kitl<Sl-d>/Kitl<Sl-d> PMID:1711207; Kitl<Sl-con>/Kitl<Sl-con> PMID:7533739; Kitl<Sl-39R>/Kitl<Sl-39R> PMID:12242245; 16 more
- Klhl32: Klhl32<em1(IMPC)J>/Klhl32<em1(IMPC)J>
- Klhl5: Klhl5<tm1b(EUCOMM)Hmgu>/Klhl5<tm1b(EUCOMM)Hmgu>
- Krt35: Krt35<em1(IMPC)Kmpc>/Krt35<em1(IMPC)Kmpc>
- Krt71: Krt71<em1(IMPC)Bay>/Krt71<em1(IMPC)Bay>
- Kynu: Kynu<em1(IMPC)J>/Kynu<em1(IMPC)J>
- L1cam: L1cam<tm1Sor>/Y PMID:9427628
- l4Jus12: l4Jus12/l4Jus12
- Lama4: Lama4<tm1.1(KOMP)Vlcg>/Lama4<tm1.1(KOMP)Vlcg>
- Lancl2: Lancl2<tm2b(KOMP)Wtsi>/Lancl2<tm2b(KOMP)Wtsi>
- Ldaf1: Ldaf1<em1(IMPC)Kmpc>/Ldaf1<em1(IMPC)Kmpc>
- Lmna: Lmna<Dhe>/Lmna<+> PMID:20376364
- Lmod3: Lmod3<em1(IMPC)Mbp>/Lmod3<+>
- Lpgat1: Lpgat1<em1(IMPC)J>/Lpgat1<em1(IMPC)J>
- Luc7l (Luc7-like): Luc7l<em1(IMPC)Mbp>/Luc7l<em1(IMPC)Mbp>
- Lyst: Lyst<bg-11J>/Lyst<bg-11J>; Lyst<bg-8J>/Lyst<bg-8J>; Lyst<tm1b(EUCOMM)Wtsi>/Lyst<tm1b(EUCOMM)Wtsi>
- Mapk15: Mapk15<tm1b(EUCOMM)Hmgu>/Mapk15<tm1b(EUCOMM)Hmgu>
- Mbtps1: Mbtps1<wrt>/Mbtps1<wrt> PMID:19202076
- Mc1r: Mc1r<taw>/Mc1r<taw> PMID:15653560; Mc1r<m1Btlr>/Mc1r<m1Btlr>; Mc1r<tm1.1(KOMP)Vlcg>/Mc1r<tm1.1(KOMP)Vlcg>
- Mcm2: Mcm2<tm1(cre/ERT2)Scpr>/Mcm2<tm1(cre/ERT2)Scpr> PMID:17717065
- Med12l: Med12l<em1(IMPC)J>/Med12l<em1(IMPC)J>
- Mettl16: Mettl16<tm1b(KOMP)Mbp>/Mettl16<+>
- Mfsd8: Mfsd8<tm1b(EUCOMM)Hmgu>/Mfsd8<tm1b(EUCOMM)Hmgu>
- Mgme1: Mgme1<em1(IMPC)J>/Mgme1<em1(IMPC)J>
- Mgrn1: Mgrn1<Gt(XC712)Byg>/Mgrn1<Gt(XC712)Byg> PMID:17083490; Mgrn1<md-2J>/Mgrn1<md-2J> PMID:17083490; Mgrn1<md-4J>/Mgrn1<md-4J>; 3 more
- Mhdarco008: Mhdarco008/Mhdarco008
- Mhdawbs010: Mhdawbs010/Mhdawbs010
- Mhdawbs9: Mhdawbs9/Mhdawbs9
- Mical3 (microtubule associated monooxygenase, calponin and LIM domain containing 3): Mical3<em1(IMPC)J>/Mical3<em1(IMPC)J>
- Mir100: Mir100<em1(IMPC)Kmpc>/Mir100<em1(IMPC)Kmpc>
- Mir129-2: Mir129-2<em1(IMPC)Kmpc>/Mir129-2<em1(IMPC)Kmpc>
- Mitf (melanogenesis associated transcription factor): Mitf<mi-x>/Mitf<mi-x>; Mitf<Mi-H>/Mitf<Mi-H> PMID:11929848; Mitf<Mi-H>/Mitf<+> PMID:11929848; 9 more
- Mmaa: Mmaa<em1(IMPC)J>/Mmaa<em1(IMPC)J>
- Mmgt2: Mmgt2<tm1b(EUCOMM)Wtsi>/Mmgt2<tm1b(EUCOMM)Wtsi>
- Mon1b: Mon1b<em1(IMPC)J>/Mon1b<em1(IMPC)J>
- Mon2: Mon2<em1(IMPC)J>/Mon2<+>
- mpc174H: mpc174H/mpc174H PMID:27534441
- mpc274H: mpc274H/mpc274H PMID:27534441
- mpc81H: mpc81H/mpc81H PMID:27534441
- Mprip: Mprip<em1(IMPC)J>/Mprip<+>
- Mpv17: Mpv17/Mpv17 PMID:18818194
- Mpv17l2: Mpv17l2<tm1.1(KOMP)Mbp>/Mpv17l2<tm1.1(KOMP)Mbp>; Mpv17l2<tm1.1(KOMP)Mbp>/Mpv17l2<+>
- Mpzl2: Mpzl2<tm1b(EUCOMM)Hmgu>/Mpzl2<tm1b(EUCOMM)Hmgu>
- Mpzl3: Mpzl3<tm1Tacz>/Mpzl3<tm1Tacz> PMID:23715724
- Mrgprg: Mrgprg<em1(IMPC)J>/Mrgprg<em1(IMPC)J>
- Mvd: Mvd<em1(IMPC)J>/Mvd<+>
- Mxra8: Mxra8<em1(IMPC)J>/Mxra8<em1(IMPC)J>
- Myo10: Myo10<tm2(KOMP)Wtsi>/Myo10<tm2(KOMP)Wtsi>
- Myo5a: Myo5a<d-l31J>/Myo5a<d-l31J>; Myo5a<d-n>/Myo5a<d-n> PMID:9560409; Myo5a<d-n2J>/Myo5a<d-n2J> PMID:9560409; 20 more
- Myom2: Myom2<em1(IMPC)J>/Myom2<em1(IMPC)J>
- Mypn: Mypn<em1(IMPC)J>/Mypn<em1(IMPC)J>
- Mysm1: Mysm1<tm1a(KOMP)Wtsi>/Mysm1<tm1a(KOMP)Wtsi>
- Naa10: Naa10<em1(IMPC)Mbp>/Naa10<em1(IMPC)Mbp>; Naa10<em1(IMPC)Mbp>/Y
- Nadk2: Nadk2<tm1b(EUCOMM)Wtsi>/Nadk2<+>
- Nol9: Nol9<em1(IMPC)J>/Nol9<+>
- Nt5dc1: Nt5dc1<em1(IMPC)J>/Nt5dc1<em1(IMPC)J>
- Oat (ornithine aminotransferase): Oat<rhg>/Oat<rhg>
- Obp2a: Obp2a<tm1b(EUCOMM)Wtsi>/Obp2a<tm1b(EUCOMM)Wtsi>
- Oca2: Oca2<p-un>/Oca2<p-un>; Oca2<p-cas>/Oca2<p-cas> PMID:8575552; Oca2<p>/Oca2<p-80K>; 20 more
- Ods: Ods<Tg(Dct-Tyr)1220Ove>/Ods<Tg(Dct-Tyr)1220Ove> PMID:11101852
- Ostm1 (osteopetrosis associated transmembrane protein 1): Ostm1<gl>/Ostm1<gl>; Ostm1<gl>/Ostm1<om> PMID:23160729; Ostm1<om>/Ostm1<om> PMID:23160729
- Otc: Otc<spf-J>/Y PMID:25647322
- Otogl: Otogl<em1(IMPC)J>/Otogl<em1(IMPC)J>
- Ovol1: Ovol1<tm1b(KOMP)Wtsi>/Ovol1<+>
- Pacrg: Pacrg<em1(IMPC)J>/Pacrg<em1(IMPC)J>
- Pah: Pah<em1(IMPC)Tcp>/Pah<em1(IMPC)Tcp>
- Palmd: Palmd<em1(IMPC)J>/Palmd<em1(IMPC)J>
- Pax3: Pax3<Sp-7H>/Pax3<+> PMID:15384171
- Pcm1: Pcm1<em1(IMPC)Tcp>/Pcm1<em1(IMPC)Tcp>
- Pde3b (phosphodiesterase 3B, cGMP-inhibited): Pde3b<tm1Yhc>/Pde3b<tm1Yhc> PMID:17143332
- Pedc: Pedc/Pedc
- Pedm36: Pedm36/Pedm36<+>
- Per2: Per2<tm1a(EUCOMM)Hmgu>/Per2<tm1a(EUCOMM)Hmgu>
- Pfas: Pfas<em1(IMPC)J>/Pfas<+>
- Ph: Ph<e>/Ph<+> PMID:863250
- Phkb: Phkb<em1(IMPC)J>/Phkb<+>
- Plod2: Plod2<em1(IMPC)J>/Plod2<+>
- Plxnb2: Plxnb2<tm1a(EUCOMM)Wtsi>/Plxnb2<tm1a(EUCOMM)Wtsi> PMID:21122816
- Polg (polymerase (DNA directed), gamma): Polg<tm1Prol>/Polg<tm1Prol> PMID:16020738
- Polr1c: Polr1c<em1(IMPC)J>/Polr1c<+>
- Ppfia1: Ppfia1<em1(IMPC)J>/Ppfia1<+>
- Ppp5c (protein phosphatase 5, catalytic subunit): Ppp5c<tm1a(EUCOMM)Wtsi>/Ppp5c<tm1a(EUCOMM)Wtsi>
- Prkcz: Prkcz<tm1a(EUCOMM)Wtsi>/Prkcz<tm1a(EUCOMM)Wtsi> PMID:25340873
- Prodh: Prodh<tm1b(KOMP)Wtsi>/Prodh<tm1b(KOMP)Wtsi>
- Prr9: Prr9<em1(IMPC)Mbp>/Prr9<em1(IMPC)Mbp>
- Prss2 (serine protease 2): Prss2<tm1.1(KOMP)Vlcg>/Prss2<tm1.1(KOMP)Vlcg>
- Prss56 (serine protease 56): Prss56<em2(IMPC)J>/Prss56<em2(IMPC)J>
- psds1l: psds1l/psds1l
- Psg26: Psg26<em1(IMPC)Wtsi>/Psg26<em1(IMPC)Wtsi>
- Ptprk: Ptprk<em1(IMPC)J>/Ptprk<em1(IMPC)J>
- Pus1: Pus1<em1(IMPC)J>/Pus1<em1(IMPC)J>
- Pxdn (peroxidasin): Pxdn<em1(IMPC)J>/Pxdn<em1(IMPC)J>
- Qsox1: Qsox1<em1(IMPC)Kmpc>/Qsox1<em1(IMPC)Kmpc>
- Rab27a: Rab27a<ash>/Rab27a<ash>; Rab27a<ash-N>/Rab27a<ash-N> PMID:6322428; Rab27a<m1Anu>/Rab27a<m1Anu>; 1 more
- Rab28: Rab28<em1(IMPC)J>/Rab28<em1(IMPC)J>
- Rab38: Rab38<cht>/Rab38<cht> PMID:11917121; Rab38<em1Rkuhn>/Rab38<em1Rkuhn> PMID:22660928; Rab38<em4Rkuhn>/Rab38<em4Rkuhn> PMID:23426636
- Rag1: Rag1<tm1Mom>/Rag1<tm1Mom> PMID:18354038
- Rbm6: Rbm6<em1(IMPC)J>/Rbm6<em1(IMPC)J>
- Rbpms2: Rbpms2<em1(IMPC)J>/Rbpms2<em1(IMPC)J>
- Rcc2: Rcc2<tm1b(EUCOMM)Wtsi>/Rcc2<tm1b(EUCOMM)Wtsi>
- Rex1bd: Rex1bd<em1(IMPC)J>/Rex1bd<em1(IMPC)J>
- Rgsc1658: Rgsc1658/Rgsc1658<+>
- Rgsc257: Rgsc257/Rgsc257<+>
- Rgsc547: Rgsc547/Rgsc547<+>
- Rgsc798: Rgsc798/?
- Rigi: Rigi<em1(IMPC)J>/Rigi<em1(IMPC)J>
- Rlbp1: Rlbp1<tm1Jsa>/Rlbp1<tm1Jsa> PMID:11301032
- Rln3: Rln3<tm1(KOMP)Mbp>/Rln3<tm1(KOMP)Mbp>
- rmy: rmy/rmy
- Rnf168: Rnf168<em1(IMPC)H>/Rnf168<em1(IMPC)H>
- ro: ro/ro
- Rprd2: Rprd2<em1(IMPC)J>/Rprd2<+>
- rs: rs<grc>/rs<grc>; rs/rs<+>
- Rxylt1: Rxylt1<em1(IMPC)J>/Rxylt1<+>
- Safb2: Safb2<em1(IMPC)J>/Safb2<em1(IMPC)J>
- Samd11: Samd11<em1(IMPC)J>/Samd11<em1(IMPC)J>
- Saxo4: Saxo4<tm1b(KOMP)Wtsi>/Saxo4<tm1b(KOMP)Wtsi>
- Sbno1: Sbno1<tm1b(EUCOMM)Hmgu>/Sbno1<+>
- Sdc2: Sdc2<tm1b(KOMP)Wtsi>/Sdc2<tm1b(KOMP)Wtsi>
- Sec62: Sec62<em1(IMPC)J>/Sec62<+>
- Sel1l3: Sel1l3<em1(IMPC)J>/Sel1l3<em1(IMPC)J>
- Senp7: Senp7<tm1b(EUCOMM)Hmgu>/Senp7<tm1b(EUCOMM)Hmgu>
- Setd5: Setd5<tm1a(EUCOMM)Wtsi>/Setd5<+>
- Sf3b3: Sf3b3<em1(IMPC)J>/Sf3b3<+>
- sgl: sgl/sgl PMID:10441736
- Shmu: Shmu/Shmu<+> PMID:15384171
- Sik3: Sik3<tm1a(EUCOMM)Hmgu>/Sik3<tm1a(EUCOMM)Hmgu>
- Sis: Sis<em1(IMPC)J>/Sis<em1(IMPC)J>
- skc16: skc16/skc16 PMID:12955145
- skc17: skc17/skc17 PMID:12955145
- skc18: skc18/skc18 PMID:12955145
- skc28: skc28/skc28 PMID:12955145
- skc29: skc29/skc29 PMID:12955145
- skc30: skc30/skc30 PMID:12955145
- skc31: skc31/skc31 PMID:12955145
- Slc24a3: Slc24a3<em1(IMPC)Kmpc>/Slc24a3<em1(IMPC)Kmpc>
- Slc24a5: Slc24a5<tm1b(KOMP)Mbp>/Slc24a5<tm1b(KOMP)Mbp>
- Slc30a4: Slc30a4<lm>/Slc30a4<lm> PMID:6512240
- Slc39a10: Slc39a10<em1(IMPC)J>/Slc39a10<+>
- Slc41a2: Slc41a2<em1(IMPC)J>/Slc41a2<em1(IMPC)J>
- Slc45a2: Slc45a2<tm1(K14-A)R>/? PMID:15238537; Slc45a2<uw-7Btlr>/Slc45a2<uw-7Btlr>
- Slc6a19: Slc6a19<bucp>/Slc6a19<bucp>; Slc6a19<bucp-2J>/Slc6a19<bucp-2J>
- Smc3: Smc3<tm1a(EUCOMM)Wtsi>/Smc3<+>
- Smoc1: Smoc1<tm1a(EUCOMM)Wtsi>/Smoc1<+>
- Snai2: Snai2<tm1.1(KOMP)Vlcg>/Snai2<tm1.1(KOMP)Vlcg>
- Snap23: Snap23<tm1b(EUCOMM)Wtsi>/Snap23<+>
- Snx33: Snx33<em1(IMPC)J>/Snx33<em1(IMPC)J>
- Snx5: Snx5<Gt(XA155)Byg>/Snx5<Gt(XA155)Byg> PMID:23526992
- Sox10: Sox10<tm2(rtTA)Weg>/Sox10<+> PMID:15493017
- Sparc: Sparc<tm1a(EUCOMM)Wtsi>/Sparc<tm1a(EUCOMM)Wtsi>; Sparc<tm1a(EUCOMM)Wtsi>/Sparc<tm1a(EUCOMM)Wtsi> PMID:25340873
- Spink12: Spink12<em1(IMPC)J>/Spink12<em1(IMPC)J>
- Srbd1: Srbd1<em1(IMPC)J>/Srbd1<+>
- Srsf4: Srsf4<tm1a(EUCOMM)Wtsi>/Srsf4<tm1a(EUCOMM)Wtsi>
- Srsf5 (serine and arginine-rich splicing factor 5): Srsf5<em1(IMPC)J>/Srsf5<+>
- St7: St7<em1(IMPC)J>/St7<em1(IMPC)J>
- Sta: Sta/Sta<+>
- Sta2: Sta2/Sta2<+>
- Sta3: Sta3/Sta3; Sta3/Sta3<+>
- Stmn3: Stmn3<em1(IMPC)J>/Stmn3<em1(IMPC)J>
- Stol: Stol<1Jrt>/Stol<+>
- Sufu: Sufu<tm1Rto>/Sufu<+> PMID:16459298
- tacor: tacor/tacor
- Taok3: Taok3<em1(IMPC)J>/Taok3<em1(IMPC)J>
- Tasor2: Tasor2<em1(IMPC)J>/Tasor2<em1(IMPC)J>
- Tbx15: Tbx15<tm1Akis>/Tbx15<tm1Akis> PMID:15652702
- Tcea2: Tcea2<em1(IMPC)J>/Tcea2<em1(IMPC)J>
- Tedc2: Tedc2<em1(IMPC)J>/Tedc2<+>
- Tesk2: Tesk2<em1(IMPC)J>/Tesk2<em1(IMPC)J>
- Tfec: Tfec<tm1b(KOMP)Wtsi>/Tfec<tm1b(KOMP)Wtsi>
- Tm9sf3: Tm9sf3<em1(IMPC)Mbp>/Tm9sf3<+>
- Tmc4 (transmembrane channel-like gene family 4): Tmc4<em1(IMPC)J>/Tmc4<em1(IMPC)J>
- Tmem131: Tmem131<em1(IMPC)J>/Tmem131<+>
- Tmem163: Tmem163<em1(IMPC)Kmpc>/Tmem163<em1(IMPC)Kmpc>
- Tmem175: Tmem175<tm1b(KOMP)Wtsi>/Tmem175<tm1b(KOMP)Wtsi>
- Tmem72: Tmem72<tm1b(KOMP)Wtsi>/Tmem72<tm1b(KOMP)Wtsi>
- Tmem79: Tmem79<m1J>/Tmem79<m1J>
- Tmie: Tmie<em1(IMPC)J>/Tmie<+>
- Tmprss6: Tmprss6<tm1b(EUCOMM)Wtsi>/Tmprss6<tm1b(EUCOMM)Wtsi>
- Tmt1b: Tmt1b<tm1.1(KOMP)Vlcg>/Tmt1b<tm1.1(KOMP)Vlcg>
- Tnks2 (tankyrase, TRF1-interacting ankyrin-related ADP-ribose polymerase 2): Tnks2<tm1b(KOMP)Wtsi>/Tnks2<tm1b(KOMP)Wtsi>
- Tnrc6c: Tnrc6c<em1(IMPC)J>/Tnrc6c<em1(IMPC)J>
- tp: tp<3J>/tp<3J>; tp<6J>/tp<6J>; tp<5J>/tp<5J>; 1 more
- Trank1: Trank1<em1(IMPC)J>/Trank1<em1(IMPC)J>
- Trip13: Trip13<tm1.1(KOMP)Vlcg>/Trip13<tm1.1(KOMP)Vlcg>
- Tsnax: Tsnax<em1(IMPC)Mbp>/Tsnax<em1(IMPC)Mbp>
- Tspyl1: Tspyl1<em1(IMPC)J>/Tspyl1<+>
- Ttc7: Ttc7<em1(IMPC)J>/Ttc7<+>
- Ttc7b: Ttc7b<em1(IMPC)J>/Ttc7b<+>
- Tuba8: Tuba8<em1(IMPC)J>/Tuba8<em1(IMPC)J>
- Tyr: Tyr<skc35>/Tyr<skc35> PMID:12955145; Tyr<c-h>/Tyr<c-25H> PMID:4823665; Tyr<c-a>/Tyr<c-a>; 19 more
- Tyrp1: Tyrp1<B-lt>/Tyrp1<B-lt> PMID:15415586; Tyrp1<B-lt>/Tyrp1<+> PMID:15415586; Tyrp1<B-lt>/Tyrp1<B-lt> PMID:8248019; 60 more
- U2af1 (U2 small nuclear ribonucleoprotein auxiliary factor (U2AF) 1): U2af1<em1(IMPC)J>/U2af1<+>
- Ubiad1: Ubiad1<em1(IMPC)J>/Ubiad1<+>
- Uml: Uml/?
- Usp39 (ubiquitin specific peptidase 39): Usp39<tm1b(EUCOMM)Hmgu>/Usp39<+>
- Utp20: Utp20<em1(IMPC)J>/Utp20<+>
- uwl: uwl/uwl
- Vdr: Vdr<em1(IMPC)Hmgu>/Vdr<em1(IMPC)Hmgu>
- Vm: Vm/Vm<+>
- Vps26c: Vps26c<em1(IMPC)J>/Vps26c<+>
- wam: wam/wam PMID:10754100
- Wdr12 (WD repeat domain 12): Wdr12<tm1.1(KOMP)Vlcg>/Wdr12<+>
- Wdr6: Wdr6<em1(IMPC)J>/Wdr6<em1(IMPC)J>
- wn: wn<J>/wn<J>
- Wnt10a: Wnt10a<tm1.1(KOMP)Vlcg>/Wnt10a<tm1.1(KOMP)Vlcg>
- Xylt1 (xylosyltransferase 1): Xylt1<em1(IMPC)J>/Xylt1<+>
- Yeats2: Yeats2<em1(IMPC)J>/Yeats2<+>
- Zc3h11a: Zc3h11a<em1(IMPC)Mbp>/Zc3h11a<+>
- Zc3h13: Zc3h13<em1(IMPC)J>/Zc3h13<+>
- Zc3h4: Zc3h4<em1(IMPC)Mbp>/Zc3h4<+>
- Zc3h7a: Zc3h7a<em1(IMPC)J>/Zc3h7a<em1(IMPC)J>
- Zfp438: Zfp438<em1(IMPC)J>/Zfp438<em1(IMPC)J>
- Zfp512: Zfp512<em1(IMPC)J>/Zfp512<em1(IMPC)J>
- Zfp706: Zfp706<em1(IMPC)J>/Zfp706<+>
- Zfp711 (zinc finger protein 711): Zfp711<em1(IMPC)J>/Y
- Zfp746: Zfp746<tm1b(EUCOMM)Hmgu>/Zfp746<tm1b(EUCOMM)Hmgu>
- Zswim5: Zswim5<tm1.1(KOMP)Wtsi>/Zswim5<tm1.1(KOMP)Wtsi>
- Zzef1: Zzef1<tm2.1(KOMP)Vlcg>/Zzef1<tm2.1(KOMP)Vlcg>

Further genes annotated to more specific terms (249):
skc12, Rps19, Nano, Mut778, Taco1, Mchm1, Hcfc1, Gna11, Ophn1, Nsdhl, Mut549, Src, Trappc6a, Rgsc1554, Magoh, Drd2, Xmo6, wad, Rgsc212, Lgt, Ercc2, Rack1, Rgsc796, Mhdakta19, Fscn1,
lgr, Sox2, Rhbdf2, Rabggta, Rgsc288, Mhdawbs1, skc9, Tas6, Rgsc780, rgsc1820, sea, crsp, Gena127, Gli3, Rgsc713, Xls, Snrnp40, Eed, Dguok, plto, nur15, Gs, Mhdadsk8, Ets1, Ace2,
Rxra, Usf2, Rw, Gem184, Foxn1, Trp53, Gata3, tmgc14, Rgsc767, Mhdawbs3, M6.9.5Djba, titanm, Gena381, Dsht, blst, tmgc17, oda, Bswt, Mhdasco6, Eif3c, B3glct, Mhdadcc2, Szt2, Rgsc803, Rgsc1513,
Krt17, Blite, bt2, Rgsc1246, Rgsc1175, Arcn1, wuf, Xmo3, skc22, Rpl24, Gpc3, Xmo5, Skax7, Skc42, pbdl, Mut1045, Mlph, Ptch1, Pcbd1, Rgsc396, Wbct, Vac14, Tmgc21, Vss, Skc45,
Mhdaali20, hs, Rgsc58, rslk, Pomc, Whto, Mkln1, Skc36, Pepd, gand, m5Sapc, Zeb1, Gena26, Zdhhc21, baw, Gnaq, Rgsc269, Mut1556, Pax6, skc21, Reph8, Krt4, Tas4, Dnm1l, Rgsc779,
smk, Fzd4, dj, Hps4, Cbl, Xmo2, Pedm42, Mhdaali19, Dlp2, Tks, Edn3, Zic2, Tbx10, Rps7, Mut607, Mhdawbs011, Ym, skc14, Eef1a2, exma, Tm26, Sema4c, dill, Uqcrfs1, Rgsc1520,
Vps33a, gdn, bt3, powder, Mut640, Dlp3, gri, baln2, Spag9, Tas2, Arb2a, Btnt, Liph, Recql4, f, Lmx1a, Dwh, Gena172, Mcoln3, Rgsc80, Bloc1s3, Sox18, Mut1048, skc19, Themis,
ao, Gtf2ird1, Gena40, Wc, Rgsc1545, Cop1, Rpl38, Pole4, dp, bhv4, Mhdawbs5, Tmgc19, Idc, Slc7a11, Rgsc1461, Tbx19, rdp, Dock7, Tmgc18, Alm, Hps3, Rgsc1843, pwk, Tpcn2, skc10,
Och, chtl, Tabl, rgsc1904, Ntrk1, Mlana, Sls, Mfs, Hps1, skc44, Gsfwnw, Mfsd12, Xmo4, Hephl1, fc, Rec9, Fig4, Btnt2, Tet1, Cidea, skc6, Skc43, Rgsc71, Mhdaali029, Rgsc1855,
Htr2c, Lef1, Pts, nur16, Ap3d1, Bace2, Gpr161, Atp7b, skc23, rg, Rgsc117, Mhdasco7, Pmel, Rgsc1742, da, Rn, Gena160, Rps21, Ruvbl2, Evta, Corin, Cux1, Sik2, Fw

Phenotype: abnormal coat/hair pigmentation
irregular or unusual pigmentation of the hair
Identifier: MP:0002075
Synonyms: abnormal coat color; abnormal coat colour; abnormal hair pigmentation; coat: color anomalies; coat: colour anomalies
Parent terms: is a pigmentation phenotype; is a abnormal coat appearance
Child terms with annotated genes: head blaze (9); diluted coat color (117); irregular coat pigmentation (52); belted (7); white spotting (124); belly blaze (2); abnormal hair follicle melanocyte morphology (16); abnormal hair follicle melanogenesis (4); absent coat pigmentation (14); abnormal ventral coat pigmentation (12); abnormal dorsoventral coat patterning (2); abnormal hair shaft melanin granule morphology (15); abnormal rostrocaudal coat patterning (1); abnormal pinna hair pigmentation (3); abnormal tail hair pigmentation (5); abnormal hind foot hair pigmentation (5); grizzled coat color (3); abnormal agouti pigmentation (40)
